GO term: L-glucuronate reductase activity
Species: Rattus norvegicus
Database: Gene Ontology annotations
Description: Catalysis of the reaction: L-gulonate + NADP+ = D-glucuronate + H+ + NADPH.
Identifier: GO:0047939
Synonyms: glucuronate reductase activity
Parent terms: is a oxidoreductase activity, acting on the CH-OH group of donors, NAD or NADP as acceptor
Aspect: molecular function
Evidence codes: IDA direct assay; IEA electronic annotation; ISO sequence orthology

Genes annotated directly (2):
- Akr1a1 (aldo-keto reductase family 1 member A1): enables, IDA PMID:22820017; IEA; ISO
- Akr1b1 (aldo-keto reductase family 1 member B1): enables, IEA; ISO
